GO term: 8-hydroxy-dADP phosphatase activity
Species: Sus scrofa
Database: Gene Ontology annotations
Description: Catalysis of the reaction: 8-hydroxy-dADP + H2O = 8-hydroxy-dAMP + phosphate.
Identifier: GO:0044717
Parent terms: is a nucleoside diphosphate phosphatase activity
Aspect: molecular function
Evidence codes: IEA electronic annotation

Genes annotated directly (1):
- NUDT18 (nudix hydrolase 18): enables, IEA
